Organism: Mus musculus
Source: miEAA, GO Annotations indirect mature

microRNAs (6):
- mmu-let-7b-5p
- mmu-miR-149-5p
- mmu-miR-15a-5p
- mmu-miR-24-3p
- mmu-miR-34b-5p
- mmu-miR-7b-5p

microRNA set: postsynaptic spectrin-associated cytoskeleton (GO:0099189)
